Gene list: imaginal disc
Species: Drosophila melanogaster
Database: FlyEnrichr library Anatomy GeneRIF Predicted zscore
Set type: genes predicted for the term from their co-expression with genes already linked to it

Genes (11):
- Inx2 (Innexin 2)
- N (Notch)
- noc (no ocelli)
- drl (derailed)
- shg (shotgun)
- hbs (hibris)
- ci (cubitus interruptus)
- ed (echinoid)
- numb (numb)
- Delta (delta)
- Inx3 (Innexin 3)
